Organism: Homo sapiens
Source: DSigDB
Evidence: approved drug, PubChem bioassay activity

Targets (26):
- ACHE (acetylcholinesterase (Yt blood group)): IC50 21.573 uM
- ADRA1D (adrenoceptor alpha 1D): IC50 14.385 uM
- ADRA2A (adrenoceptor alpha 2A): IC50 0.983 uM
- ADRA2B (adrenoceptor alpha 2B): IC50 2.729 uM
- ADRA2C (adrenoceptor alpha 2C): IC50 0.418 uM
- AHR (aryl hydrocarbon receptor): AhR Potency (uM) 10.7234 uM
- CHRM1 (cholinergic receptor muscarinic 1): IC50 5.709 uM
- CHRM2 (cholinergic receptor muscarinic 2): IC50 12.909 uM
- CHRM3 (cholinergic receptor muscarinic 3): IC50 14.537 uM
- CHRM4 (cholinergic receptor muscarinic 4): IC50 13.714 uM
- CHRM5 (cholinergic receptor muscarinic 5): IC50 4.362 uM
- CYP51A1 (cytochrome P450 family 51 subfamily A member 1): IC50 3.0 uM
- DRD1 (dopamine receptor D1): IC50 25.48 uM
- DRD3 (dopamine receptor D3): IC50 4.712 uM
- FYN (FYN proto-oncogene, Src family tyrosine kinase): IC50 10.896 uM
- GNA15 (G protein subunit alpha 15)
- HSP90AA1 (heat shock protein 90 alpha family class A member 1): AC50_uM 1.415 uM
- HTR2A (5-hydroxytryptamine receptor 2A): IC50 8.175 uM
- HTR2C (5-hydroxytryptamine receptor 2C): IC50 6.961 uM
- MLLT3 (MLLT3 super elongation complex subunit)
- PREPL (prolyl endopeptidase like)
- SIGMAR1 (sigma receptor chaperone 1): IC50 0.508 uM
- SLC6A2 (solute carrier family 6 member 2): IC50 25.391 uM
- SLC6A3 (solute carrier family 6 member 3): IC50 5.472 uM
- SLC6A4 (solute carrier family 6 member 4): IC50 11.456 uM
- TAAR1 (trace amine associated receptor 1)

Compound: terconazole
